Organism: Homo sapiens
Source: Enrichr library Rummagene signatures
Set type: gene sets mined from supplementary tables of open-access papers
Resource: https://rummagene.com/

Labelled down (123):
- ATP12A (ATPase H+/K+ transporting non-gastric alpha2 subunit)
- ATP4A (ATPase H+/K+ transporting subunit alpha)
- ATP4B (ATPase H+/K+ transporting subunit beta)
- ATP5F1A (ATP synthase F1 subunit alpha)
- ATP5F1B (ATP synthase F1 subunit beta)
- ATP5F1C (ATP synthase F1 subunit gamma)
- ATP5F1D (ATP synthase F1 subunit delta)
- ATP5F1E (ATP synthase F1 subunit epsilon)
- ATP5F1EP2 (ATP synthase F1 subunit epsilon pseudogene 2)
- ATP5MC1 (ATP synthase membrane subunit c locus 1)
- ATP5MC2 (ATP synthase membrane subunit c locus 2)
- ATP5MC3 (ATP synthase membrane subunit c locus 3)
- ATP5ME (ATP synthase membrane subunit e)
- ATP5MF (ATP synthase membrane subunit f)
- ATP5MG (ATP synthase membrane subunit g)
- ATP5MGL (ATP synthase membrane subunit g like)
- ATP5PB (ATP synthase peripheral stalk-membrane subunit b)
- ATP5PD (ATP synthase peripheral stalk subunit d)
- ATP5PF (ATP synthase peripheral stalk subunit F6)
- ATP5PO (ATP synthase peripheral stalk subunit OSCP)
- ATP6AP1 (ATPase H+ transporting accessory protein 1)
- ATP6V0A1 (ATPase H+ transporting V0 subunit a1)
- ATP6V0A2 (ATPase H+ transporting V0 subunit a2)
- ATP6V0A4 (ATPase H+ transporting V0 subunit a4)
- ATP6V0B (ATPase H+ transporting V0 subunit b)
- ATP6V0C (ATPase H+ transporting V0 subunit c)
- ATP6V0D1 (ATPase H+ transporting V0 subunit d1)
- ATP6V0D2 (ATPase H+ transporting V0 subunit d2)
- ATP6V0E1 (ATPase H+ transporting V0 subunit e1)
- ATP6V0E2 (ATPase H+ transporting V0 subunit e2)
- ATP6V1A (ATPase H+ transporting V1 subunit A)
- ATP6V1B1 (ATPase H+ transporting V1 subunit B1)
- ATP6V1B2 (ATPase H+ transporting V1 subunit B2)
- ATP6V1C1 (ATPase H+ transporting V1 subunit C1)
- ATP6V1C2 (ATPase H+ transporting V1 subunit C2)
- ATP6V1D (ATPase H+ transporting V1 subunit D)
- ATP6V1E1 (ATPase H+ transporting V1 subunit E1)
- ATP6V1F (ATPase H+ transporting V1 subunit F)
- ATP6V1G1 (ATPase H+ transporting V1 subunit G1)
- ATP6V1G2 (ATPase H+ transporting V1 subunit G2)
- ATP6V1G3 (ATPase H+ transporting V1 subunit G3)
- ATP6V1H (ATPase H+ transporting V1 subunit H)
- COX10 (cytochrome c oxidase assembly factor heme A:farnesyltransferase COX10)
- COX11 (cytochrome c oxidase copper chaperone COX11)
- COX15 (cytochrome c oxidase assembly factor COX15)
- COX17 (cytochrome c oxidase copper chaperone COX17)
- COX4I1 (cytochrome c oxidase subunit 4I1)
- COX4I2 (cytochrome c oxidase subunit 4I2)
- COX5A (cytochrome c oxidase subunit 5A)
- COX5B (cytochrome c oxidase subunit 5B)
- COX6A1 (cytochrome c oxidase subunit 6A1)
- COX6A2 (cytochrome c oxidase subunit 6A2)
- COX6B1 (cytochrome c oxidase subunit 6B1)
- COX6B2 (cytochrome c oxidase subunit 6B2)
- COX6C (cytochrome c oxidase subunit 6C)
- COX7A1 (cytochrome c oxidase subunit 7A1)
- COX7A2 (cytochrome c oxidase subunit 7A2)
- COX7A2L (cytochrome c oxidase subunit 7A2 like)
- COX7A2P2 (cytochrome c oxidase subunit 7A2 pseudogene 2)
- COX7B (cytochrome c oxidase subunit 7B)
- COX7B2 (cytochrome c oxidase subunit 7B2)
- COX7C (cytochrome c oxidase subunit 7C)
- COX8A (cytochrome c oxidase subunit 8A)
- COX8C (cytochrome c oxidase subunit 8C)
- COXFA4 (cytochrome c oxidase associated subunit FA4)
- COXFA4L2 (cytochrome c oxidase hypoxia associated subunit FA4L2)
- CYC1 (cytochrome c1)
- LHPP (phospholysine phosphohistidine inorganic pyrophosphate phosphatase)
- MT-ATP6 (mitochondrially encoded ATP synthase 6)
- MT-CO1 (mitochondrially encoded cytochrome c oxidase I)
- MT-CO2 (mitochondrially encoded cytochrome c oxidase II)
- MT-CO3 (mitochondrially encoded cytochrome c oxidase III)
- MT-ND2 (mitochondrially encoded NADH dehydrogenase 2)
- MT-ND6 (mitochondrially encoded NADH dehydrogenase 6)
- NDUFA1 (NADH:ubiquinone oxidoreductase subunit A1)
- NDUFA10 (NADH:ubiquinone oxidoreductase subunit A10)
- NDUFA11 (NADH:ubiquinone oxidoreductase subunit A11)
- NDUFA12 (NADH:ubiquinone oxidoreductase subunit A12)
- NDUFA13 (NADH:ubiquinone oxidoreductase subunit A13)
- NDUFA2 (NADH:ubiquinone oxidoreductase subunit A2)
- NDUFA3 (NADH:ubiquinone oxidoreductase subunit A3)
- NDUFA5 (NADH:ubiquinone oxidoreductase subunit A5)
- NDUFA6 (NADH:ubiquinone oxidoreductase subunit A6)
- NDUFA7 (NADH:ubiquinone oxidoreductase subunit A7)
- NDUFA8 (NADH:ubiquinone oxidoreductase subunit A8)
- NDUFA9 (NADH:ubiquinone oxidoreductase subunit A9)
- NDUFAB1 (NADH:ubiquinone oxidoreductase subunit AB1)
- NDUFB1 (NADH:ubiquinone oxidoreductase subunit B1)
- NDUFB10 (NADH:ubiquinone oxidoreductase subunit B10)
- NDUFB11 (NADH:ubiquinone oxidoreductase subunit B11)
- NDUFB2 (NADH:ubiquinone oxidoreductase subunit B2)
- NDUFB3 (NADH:ubiquinone oxidoreductase subunit B3)
- NDUFB4 (NADH:ubiquinone oxidoreductase subunit B4)
- NDUFB5 (NADH:ubiquinone oxidoreductase subunit B5)
- NDUFB6 (NADH:ubiquinone oxidoreductase subunit B6)
- NDUFB7 (NADH:ubiquinone oxidoreductase subunit B7)
- NDUFB8 (NADH:ubiquinone oxidoreductase subunit B8)
- NDUFB9 (NADH:ubiquinone oxidoreductase subunit B9)
- NDUFC1 (NADH:ubiquinone oxidoreductase subunit C1)
- NDUFS1 (NADH:ubiquinone oxidoreductase core subunit S1)
- NDUFS2 (NADH:ubiquinone oxidoreductase core subunit S2)
- NDUFS3 (NADH:ubiquinone oxidoreductase core subunit S3)
- NDUFS4 (NADH:ubiquinone oxidoreductase subunit S4)
- NDUFS6 (NADH:ubiquinone oxidoreductase subunit S6)
- NDUFS7 (NADH:ubiquinone oxidoreductase core subunit S7)
- NDUFV1 (NADH:ubiquinone oxidoreductase core subunit V1)
- NDUFV2 (NADH:ubiquinone oxidoreductase core subunit V2)
- NDUFV3 (NADH:ubiquinone oxidoreductase subunit V3)
- PPA1 (inorganic pyrophosphatase 1)
- PPA2 (inorganic pyrophosphatase 2)
- SDHA (succinate dehydrogenase complex flavoprotein subunit A)
- SDHB (succinate dehydrogenase complex iron sulfur subunit B)
- SDHC (succinate dehydrogenase complex subunit C)
- SDHD (succinate dehydrogenase complex subunit D)
- TCIRG1 (T cell immune regulator 1, ATPase H+ transporting V0 subunit a3)
- UQCR10 (ubiquinol-cytochrome c reductase, complex III subunit X)
- UQCR11 (ubiquinol-cytochrome c reductase, complex III subunit XI)
- UQCRB (ubiquinol-cytochrome c reductase binding protein)
- UQCRC1 (ubiquinol-cytochrome c reductase core protein 1)
- UQCRC2 (ubiquinol-cytochrome c reductase core protein 2)
- UQCRFS1 (ubiquinol-cytochrome c reductase, Rieske iron-sulfur polypeptide 1)
- UQCRFS1P1 (ubiquinol-cytochrome c reductase, Rieske iron-sulfur polypeptide 1 pseudogene 1)
- UQCRQ (ubiquinol-cytochrome c reductase complex III subunit VII)

Set: PMC4496176-oncotarget-06-8687-s002.xls-breast down-regulated-Unnamed 11
Study: PMC4496176
